# ZNF596 (zinc finger protein 596)

Organism: Homo sapiens
Source: TFLink, small- and large-scale evidence

Targets (529):
SLC4A5, CD72, BEND3, KLHDC9, SGK1, MCC, ZNF74, ZNF775, FOXS1, UGT3A2, PRKCE, PCID2, DAB1, GAD1, PAN2, YAP1, INPP4B, CAND1, MECOM, SAMD14, TM9SF4, ATAD3C, RCBTB2, RASGEF1A, SEMA6A,
FOSL2, RAVER2, SIL1, ATG3, LMF1, ZFHX3, THADA, TRIB1, APH1A, SLC26A11, CELF2, RAD52, CELF4, SLC35F2, FGFBP3, NR3C1, REV3L, PTPA, FRYL, FOXL1, NFKB1, DOCK11, MAN2C1, TRAPPC3L, TNR,
BRF2, TRIM59, ANXA2, MEIS1, TMEM200C, ZNF385A, SIPA1L1, SLTM, SIPA1, MAP3K8, KIAA1671, SMAD6, KRT14, ZBTB20, PPIL2, EPHB1, KCTD15, ZNF503, GTPBP3, CA14, MTF2, BLTP3B, RFLNA, KCNIP4, MDGA1,
ZNF462, ACTB, HMGA1, HOXD11, MARCKS, DPP9, NFIX, KANSL1, KCNK1, PITPNC1, GABRA2, GFER, PHF21A, WTIP, PDE4B, BASP1, TPM4, SLC35A5, CCKBR, NPLOC4, ATXN1, PPP4R2, CPLX2, DPYSL2, NAA25,
GFRA2, WIF1, MED12L, HOXB6, CYP2A7, TRPM4, TRAV21, TP53TG5, RFX3, ATP2B4, TNRC6A, HSPB9, IZUMO2, GMFB, KCNJ5, CCR10, GBX1, TMEM219, P3H3, AMD1, CYB5D2, C1orf21, ECE2, EPOR, HIVEP3,
ACTR6, BBX, ZNF793, NOSIP, SMARCD2, CES3, PARP12, PEX13, SYDE2, SEMA3C, NFIB, SLC35F3, GAP43, TRABD2B, BRINP3, GLMP, MALT1, SCAMP5, LYN, CEACAM19, PABPC5, PITPNM3, PLEKHG3, SET, DRAP1,
CCND2, SLC39A13, CHD2, KLK10, KCNN3, MT-ND6, MARCHF6, NPAS3, MATR3, SOX2, DLGAP2, NSG2, ENAH, EEF1AKMT4, GOLM2, RBM39, FGF7, HOXB5, FAM107B, FAT3, CACNA1A, POU3F2, FHAD1, HOXB8, NSFL1C,
MEIS2, SLC7A2, CASP7, POLR2K, ZCCHC2, NDUFA6, MRPL34, HMGA2, EVX2, POLG, PROX1, PLEKHG4, IGF2BP3, NFIC, NRN1, EEF1AKMT4-ECE2, PDZD7, CBFA2T2, LMOD1, ZMIZ1, NALF1, PCDH9, PRDM6, SLC25A29, NDP,
SVIL, HOXB3, SPRED2, FAM171B, CXADR, ZNF827, ZNF710, ADAMTS3, NUP107, SMIM8, POU2F2, PIK3R1, ASPHD1, RSAD1, G0S2, SLC44A1, STKLD1, NINL, RHOH, BCL7A, NREP, C11orf68, TGFB3, KDM2A, FAM168A,
BCL6, KIF18B, STRN3, PRMT8, ALX4, CARF, TMEM132B, SUMO1, CXXC4, SURF4, TNRC6B, MLLT3, TCF7L2, ACTN2, EFCAB7, DUS1L, CCT6B, NAV3, ALG3, CSNK1G3, PAXBP1, MYLK, ZFX, KAT2A, MAML2,
IGF2BP2, CORO1C, REPIN1, VARS2, DUSP5, HOXB2, CREB5, ARHGEF12, SH2D2A, ZBED8L, DUSP16, SALL1, SLC25A12, GTF2H4, BTN2A1, HNRNPUL1, VPS51, RAB10, USP7, NUB1, CACNA1G, SLC19A2, RBBP7, SEMA3A, PCBD2,
IL23A, NPR1, CFAP276, CDYL, LDB1, BRWD1, SMAD7, TTC23, NR2F1, RPL38, YBX3, WDR90, PTCH1, PRRX1, RRN3, ITGB3BP, GATA3, CACNG2, CAMK4, ERICH1, IRX5, COQ5, CFDP1, NDUFS7, NF1,
BAZ2B, SETD5, SATB1, TRIM16, PAFAH1B1, POLE, TRPC5, FLI1, PRSS12, ATPAF1, FBXW7, GDF11, TMX4, ATOSA, TACC1, PRRC2B, ANAPC7, TRIM25, C3orf80, MDM4, PCNX2, BMP1, FGFR1, PPP3CC, FAM241A,
EPC1, TRPS1, TEX38, ATF3, PITX2, RGS20, PUS10, TPRA1, SLITRK3, ZSCAN31, NUCB1, PATJ, MBIP, TYR, MYH11, AMIGO2, GBA1, ZSWIM6, NOXO1, FRMD5, BRWD3, MARK1, HMHB1, NR2F2, SCAF4,
GNAS, LTAP1, PGAP1, IL1R2, PGRMC1, TBX18, KMT5B, CT62, TRIM16L, EFHB, ELMOD1, TMEM101, ANO8, RFTN2, BICD1, SHOX2, BMP7, SOS1, EEA1, CTNND1, THNSL2, AP3S2, PAN3, CCT8, SYN3,
UBE3C, PXMP2, AUTS2, HOXA10, VPS25, SYNE2, TIMP3, PDGFB, IPO4, STAT3, DBNDD2, FRA10AC1, FANCC, RBM25, TSC22D4, SOX8, HOXD4, JMJD1C, PNMA2, CUL4A, ITM2C, DYM, PNLIPRP1, LETM2, SLC35A1,
FBXO30, TAFA2, EBF1, SOX5, RUNX1, SLC4A7, SCN2B, EDIL3, VWA1, CTBP2, SLC35B1, SP3, ELAPOR1, CDH22, TCF4, CREM, CRK, LGALS1, ZC3H4, FUNDC2, RNF43, CHST8, BCL11A, RND2, SEPTIN7,
PTMS, ZNF217, CNTNAP1, WDR12, GGT1, CPVL, AEBP2, IQSEC1, NECTIN1, SRCAP, MAPK10, TFAP2A, TMEM170B, HOXC8, ERBB3, DDI2, ATP2B1, INTS5, ZIC5, GRAMD1B, PTEN, ZZEF1, ARPC5, CASTOR3P, LAMA4,
THSD4, GPNMB, PBX2, GFRA1, STING1, VIM, UBAP2L, HOXC6, HIGD1B, CPLANE1, ETV6, MTUS1, IGFL4, DZIP1L, AMOTL1, MACF1, GLI3, JADE2, SYT2, EP300, TTC4, TRH, WDR62, SNX16, FOXF2,
KDM3A, PMAIP1, TBC1D5, SERPINH1, PDZD2, SMAD3, ATRN, CTSK, PAPOLA, KCNB2, GRIA3, BCL9, TBX3, STPG1, MAFB, MAB21L2, PCDH7, C19orf12, PIP4K2A, GTPBP2, STX6, RNF217, ZMYM3, ZFHX4, ARRDC3,
NCOA7, COL14A1, LRBA, JUND, RNF38, LHFPL2, CHD8, NCAM1, SCN1B, NFIA, KMT2C, CBX8, CFAP418, KLLN, ELAC1, PLXND1, ANTKMT, POU6F2, ACVR1, MEF2C, ZNF703, CCDC159, PDE10A, RYR3, ARID1A,
FGF13, SKOR1, TMEM255B, TRDMT1
